Therapeutic Target Database, clinical trial target

Drugs by highest clinical status
Phase 2: JNJ-10311795 (inhibitor)
Patented: Peptide analog 59 (inhibitor); Peptide analog 61 (inhibitor); Peptide analog 55 (inhibitor); Peptide analog 60 (inhibitor); Peptide analog 70 (inhibitor); Peptide analog 56 (inhibitor); Peptide analog 57 (inhibitor); Peptide analog 58 (inhibitor); Peptide analog 62 (inhibitor)
Discontinued in Phase 3: Aloxistatin (inhibitor)
Discontinued in Phase 2: Dermolastin (inhibitor)
Investigative: Bis-Napthyl Beta-Ketophosphonic Acid (inhibitor); 1,3-Dibenzyl-[1,3]diazetidine-2,4-dione (inhibitor); PMID22595175C4g (inhibitor)

Function: Cleaves complement C3. Has antibacterial activity against the Gram-negative bacterium P. aeruginosa, antibacterial activity is inhibited by LPS from P. aeruginosa, Z-Gly-Leu-Phe-CH2Cl and phenylmethylsulfonyl fluoride. Serine protease with trypsin- and chymotrypsin-like specificity.
EC number: EC 3.4.21.20
Class: Peptidase
Synonyms: CG
Gene: CTSG
Target: Cathepsin G (CTSG)
